Coleochaete scutata: curated Gene Ontology annotations
Source: UniProt-GOA
Evidence codes: ISS sequence or structural similarity

ATP hydrolysis activity (molecular function, GO:0016887)
- O65315 (Actin): enables, ISS
